Compound: PD168457
Species: Homo sapiens
Database: Probes & Drugs

Targets (4):
- ACHE (acetylcholinesterase (Yt blood group)): biochemical pActivity 4.68
- BCHE (butyrylcholinesterase): covalent; biochemical pActivity 5.42
- MAOA (monoamine oxidase A): biochemical pActivity 4.85
- MAOB (monoamine oxidase B): biochemical pActivity 5.02
